GO term: deadenylation-dependent decapping of nuclear-transcribed mRNA
Species: Rattus norvegicus
Database: Gene Ontology annotations
Description: Cleavage of the 5'-cap of a nuclear mRNA triggered by shortening of the poly(A) tail to below a minimum functional length.
Identifier: GO:0000290
Synonyms: deadenylation-dependent decapping of nuclear mRNA; deadenylylation-dependent decapping
Parent terms: is a nuclear-transcribed mRNA catabolic process; is a mRNA methylguanosine-cap decapping; part of nuclear-transcribed mRNA catabolic process, deadenylation-dependent decay
Aspect: biological process
Evidence codes: IBA biological aspect of ancestor; IEA electronic annotation; ISO sequence orthology; ISS sequence or structural similarity

Genes annotated directly (9):
- Dcps (decapping enzyme, scavenger): involved in, IEA; IBA
- Pan3 (poly(A) specific ribonuclease subunit PAN3): acts upstream of or within, ISO
- Cnot7 (CCR4-NOT transcription complex, subunit 7): acts upstream of or within, ISO | involved in, ISO
- Noct (nocturnin): acts upstream of or within, ISO
- Patl2 (PAT1 homolog 2): involved in, IEA; IBA
- Patl1 (PAT1 homolog 1, processing body mRNA decay factor): involved in, IEA; ISS; IBA; ISO
- Dcp1a (decapping mRNA 1A): involved in, IEA
- Dcp1b (decapping mRNA 1B): involved in, IEA
- Dcp2 (decapping mRNA 2): involved in, IEA
